root vascular system, root
Oryza sativa, Plant Cell Marker DataBase

Plant Ontology: PO:0003011
Tissue: root

Markers, experimental evidence (28):
- LOC4324133 (uncharacterized LOC4324133): PMID 32943451
- LOC4348848 (uncharacterized LOC4348848): PMID 32943451
- LOC4336539 (salt tolerance receptor-like cytoplasmic kinase 1): PMID 32943451
- LOC4330441 (trihelix transcription factor GT-3b): PMID 32943451
- LOC4333197 (zinc finger protein 36-like): PMID 32943451
- LOC4342315 (pathogenesis-related protein PRB1-2): PMID 32943451
- LOC4352917 (AAA-ATPase ASD, mitochondrial): PMID 32943451
- LOC4348504 (tryptamine hydroxycinnamoyltransferase 2-like): PMID 32943451
- OSJNBa0079B15.10: PMID 32943451
- LOC4347444 (uncharacterized LOC4347444): PMID 32943451
- Os01g0373700: PMID 32943451
- LOC4330329 (brassinosteroid-responsive RING protein 1): PMID 32943451
- LOC4336875 (ubiquinol oxidase 1b, mitochondrial-like): PMID 32943451
- LOC4337285 (protein NRT1/ PTR FAMILY 2.13): PMID 32943451
- LOC4336080 (heavy metal-associated isoprenylated plant protein 16): PMID 32943451
- LOC107277887 (ethylene-responsive transcription factor ERF008): PMID 32943451
- LOC4339706 (uncharacterized LOC4339706): PMID 32943451
- LOC4337718 (transcription factor JAMYB-like): PMID 32943451
- LOC4349752 (uncharacterized LOC4349752): PMID 32943451
- LOC4339665 (transcription factor WRKY19-like): PMID 32943451
- LOC4349881 (ethylene-responsive transcription factor ERF110): PMID 32943451
- LOC4337636 (uncharacterized LOC4337636): PMID 32943451
- LOC4349587 (peroxidase 4): PMID 32943451
- LOC4326726 (MYB-like transcription factor EOBI): PMID 32943451
- Os01g0795600: PMID 32943451
- LOC9266251 (gibberellin 2-beta-dioxygenase 6-like): PMID 32943451
- LOC4343452 (uncharacterized LOC4343452): PMID 32943451
- LOC4328899 (uncharacterized LOC4328899): PMID 32943451
